dentin dysplasia type IA
Rattus norvegicus, Rat Genome Database disease ontology annotations

A dentin dysplasia characterized by oligodontia, microdontia with very globular and malformed teeth and incisal notches, taurodontism of the molar teeth, and short roots that has material basis in homozygous mutation in the SMOC2 gene on chromosome 6q27.

Identifier: DOID:0070704
Synonyms: atypical dentin dysplasia due to SMOC2 deficiency; DENTIN DYSPLASIA, SHIELDS TYPE I; dentin dysplasia type 1; dentin dysplasia type I; DENTIN DYSPLASIA, TYPE IA; dentin dysplasia type I, with extreme microdontia and misshapen teeth
Parent terms: is a autosomal recessive disease; is a dentin dysplasia
Evidence codes: ISO sequence orthology

Genes annotated directly (1):
- Smoc2 (SPARC related modular calcium binding 2): ISO from CTD; ISO from OMIM; ISO from ClinVar PMID:25741868
